Organism: Mus musculus
Source: miEAA, miRWalk GO mature

microRNAs (25):
mmu-miR-9-5p, mmu-miR-324-3p, mmu-miR-29a-3p, mmu-miR-149-5p, mmu-miR-29b-3p, mmu-miR-203-3p, mmu-miR-29c-3p, mmu-miR-7b-5p, mmu-miR-15a-5p, mmu-let-7b-5p, mmu-miR-125b-5p, mmu-miR-223-3p, mmu-miR-25-3p, mmu-miR-92a-3p, mmu-mir-29a, mmu-miR-297a-5p, mmu-miR-24-3p, mmu-miR-133a-3p, mmu-miR-340-5p, mmu-miR-204-5p, mmu-miR-17-5p, mmu-miR-136-5p, mmu-miR-425-5p, mmu-miR-541-5p, mmu-miR-26a-5p

microRNA set: GO0034644 cellular response to uv
